GO term: L-ornithine transmembrane transporter activity
Species: Sus scrofa
Database: Gene Ontology annotations
Description: Enables the transfer of L-ornithine from one side of a membrane to the other. L-ornithine is 2,5-diaminopentanoic acid.
Identifier: GO:0000064
Parent terms: is a L-amino acid transmembrane transporter activity
Aspect: molecular function
Evidence codes: IBA biological aspect of ancestor; IEA electronic annotation

Genes annotated directly (2):
- SLC7A2 (solute carrier family 7 member 2): enables, IBA
- SLC25A15 (solute carrier family 25 member 15): enables, IBA; IEA
